GO term: positive regulation of Ras protein signal transduction
Species: Caenorhabditis elegans
Database: Gene Ontology annotations
Description: Any process that activates or increases the frequency, rate or extent of Ras protein signal transduction.
Identifier: GO:0046579
Synonyms: up regulation of Ras protein signal transduction; up-regulation of Ras protein signal transduction; upregulation of Ras protein signal transduction
Parent terms: is a regulation of Ras protein signal transduction; is a positive regulation of small GTPase mediated signal transduction
Regulates: positively regulates Ras protein signal transduction
Aspect: biological process
Evidence codes: IBA biological aspect of ancestor; IDA direct assay; IGI genetic interaction; IMP mutant phenotype

Genes annotated directly (8):
- cdf-1 (Cation diffusion facilitator family protein 1;Zinc transporter 1): involved in, IGI with let-60 PMID:12015965; IDA PMID:15096503
- ksr-1 (Kinase suppressor of Ras A): involved in, IGI with let-60 PMID:8521513
- let-765 (Protein strawberry notch homolog): involved in, IGI with let-60 PMID:20230814
- ptp-2 (Tyrosine-protein phosphatase non-receptor type ptp-2): involved in, IGI with let-60 PMID:9472025
- rgef-1 (Ras guanyl-releasing protein 3): involved in, IMP PMID:21482356
- riok-1 (Serine/threonine-protein kinase RIO1): involved in, IGI with let-60 PMID:24929033
- soc-2 (Leucine-rich repeat protein soc-2): involved in, IMP PMID:9674433; IBA
- sur-7 (SUppressor of activated let-60 Ras): involved in, IGI with let-60 PMID:14685271
